Organism: Mus musculus
Source: miEAA, GO Annotations indirect mature

microRNAs (37):
- mmu-let-7b-5p
- mmu-let-7e-5p
- mmu-miR-1199-5p
- mmu-miR-124-3p
- mmu-miR-125b-5p
- mmu-miR-126a-5p
- mmu-miR-148a-3p
- mmu-miR-15a-5p
- mmu-miR-181a-5p
- mmu-miR-19a-3p
- mmu-miR-203-3p
- mmu-miR-212-5p
- mmu-miR-223-3p
- mmu-miR-26a-5p
- mmu-miR-296-3p
- mmu-miR-298-5p
- mmu-miR-3069-3p
- mmu-miR-3093-3p
- mmu-miR-3095-3p
- mmu-miR-3108-5p
- mmu-miR-324-3p
- mmu-miR-337-3p
- mmu-miR-338-5p
- mmu-miR-340-5p
- mmu-miR-3470a
- mmu-miR-3473d
- mmu-miR-34b-5p
- mmu-miR-351-5p
- mmu-miR-362-5p
- mmu-miR-377-3p
- mmu-miR-484
- mmu-miR-494-3p
- mmu-miR-532-3p
- mmu-miR-674-5p
- mmu-miR-706
- mmu-miR-758-3p
- mmu-miR-9-5p

microRNA set: leukocyte tethering or rolling (GO:0050901)
